dental radicular dysplasia
Danio rerio, Alliance of Genome Resources disease annotations

A mouth disease characterized by taurodontism, unseparated roots, long roots, tooth agenesis, torus palatinus, and torus mandibularis that has material basis in heterozygous mutation in the KCTD1 gene on chromosome 18q11.

Identifier: DOID:0070724
Synonyms: DNRD
Parent terms: is a autosomal dominant disease; is a mouth disease
Evidence codes: IEA electronic annotation

Associated genes (1):
- kctd1 (potassium channel tetramerization domain containing 1): implicated via orthology, IEA based on KCTD1 (Hsa)
